Organism: Mus musculus
Source: miEAA, GO Annotations indirect mature

microRNAs (6):
- mmu-miR-136-5p
- mmu-miR-17-5p
- mmu-miR-19b-3p
- mmu-miR-26a-5p
- mmu-miR-297a-5p
- mmu-miR-377-3p

microRNA set: proline transmembrane transport (GO:0035524)
